Organism: Mus musculus
Source: Enrichr library MGI Mammalian Phenotype Level 4 2024
Set type: genes associated with a phenotype
Resource: http://www.informatics.jax.org/

Genes (11):
- Ap4e1 (adaptor-related protein complex AP-4, epsilon 1)
- Btbd7 (BTB domain containing 7)
- Clock (clock circadian regulator)
- Ednra (endothelin receptor type A)
- Hmgn5 (high-mobility group nucleosome binding domain 5)
- Hormad2 (HORMA domain containing 2)
- Hycc1 (hyccin PI4KA lipid kinase complex subunit 1)
- Itgb6 (integrin beta 6)
- Klhl6 (kelch-like 6)
- Pald1 (phosphatase domain containing, paladin 1)
- Prdm8 (PR domain containing 8)

Set: Abnormal Inspiratory Capacity MP:0002311
